GO term: transcytosis
Species: Caenorhabditis elegans
Database: Gene Ontology annotations
Description: The directed movement of endocytosed material through the cell and its exocytosis from the plasma membrane at the opposite side.
Identifier: GO:0045056
Parent terms: is a vesicle-mediated transport; is a multicellular organismal process
Aspect: biological process
Evidence codes: IBA biological aspect of ancestor

Genes annotated directly (1):
- uso-1 (Uso1_p115_head domain-containing protein): involved in, IBA
